Gene set: PMC6292939-41598 2018 36168 MOESM8 ESM.xlsx-HNF4A-Non-metastasis HNF4A
Species: Homo sapiens
Database: Enrichr library Rummagene transcription factors
Study: PMC6292939
Set type: gene sets mined from supplementary tables of open-access papers
Resource: https://rummagene.com/

Genes (11):
APBB1 CUX1 F10 GTF2F2 GTF2IRD1 LMO7 NUFIP1 RTKN SRCIN1 STK24 ZNF696
